# fruit dehiscence

Organism: Arabidopsis thaliana
Source: Gene Ontology annotations
Aspect: biological process
Evidence codes: IBA biological aspect of ancestor; IEA electronic annotation; IGI genetic interaction; IMP mutant phenotype; TAS traceable author statement

The process leading to the spontaneous opening of the fruit permitting the escape of seeds.

Genes annotated directly (13):
- ACI1 (ALC-interacting protein 1): acts upstream of or within, TAS PMID:18713402
- ADPG1 (Pectin lyase-like superfamily protein): acts upstream of or within, IMP PMID:19168715 | involved in, IBA; IEA
- AGL15 (AGAMOUS-like 15): involved in, IMP PMID:12226488
- ALC (basic helix-loop-helix (bHLH) DNA-binding superfamily protein): acts upstream of or within, IMP PMID:11747817
- ARF2 (auxin response factor 2): acts upstream of or within, IMP PMID:16176952
- GH9B18 (glycosyl hydrolase 9B18): acts upstream of or within, IGI with MAN7 PMID:29348141
- MAN7 (Glycosyl hydrolase superfamily protein): acts upstream of or within, IGI with GH9B18 PMID:29348141
- NAC012 (NAC domain containing protein 12): acts upstream of or within, IMP PMID:18657234
- NST1 (NAC (No Apical Meristem) domain transcriptional regulator superfamily protein): acts upstream of or within, IMP PMID:18657234
- PGAZAT (polygalacturonase ADPG2-like protein): acts upstream of or within, IMP PMID:19168715 | involved in, IBA; IEA
- QRT2 (Pectin lyase-like superfamily protein): acts upstream of or within, IMP PMID:19168715 | involved in, IBA; IEA
- SHP1 (K-box region and MADS-box transcription factor family protein): acts upstream of or within, IMP PMID:10783890
- WOX13 (WUSCHEL related homeobox 13): involved in, IMP PMID:22946675

Identifier: GO:0010047
Parent terms: is a dehiscence
